Organism: Canis lupus familiaris
Source: Gene Ontology annotations
Aspect: biological process
Evidence codes: IBA biological aspect of ancestor; IEA electronic annotation

Genes annotated directly (3):
- OXA1L (OXA1L mitochondrial inner membrane protein): involved in, IEA
- GRIN3B (glutamate ionotropic receptor NMDA type subunit 3B): involved in, IEA
- COX18 (cytochrome c oxidase assembly factor COX18): involved in, IEA

Genes annotated directly: involved in, IBA; IEA (4):
- RTP1 (receptor transporter protein 1)
- RTP3 (receptor transporter protein 3)
- RTP4 (receptor transporter protein 4)
- RTP5 (receptor transporter protein 5 (putative))

Further genes annotated to more specific terms (35):
RAB5IF, LOC489992, EMC9, GET4, BAG6, BCS1L, SEC61A1, SGTA, TRAM2, EMC8, EMC2, CAMLG, MAIP1, EMC4, TOMM70, TRAM1, EMC6, UBL4A, TMEM126A, SAMM50, EMC3, TMEM147, TRAM1L1, MAL, WNK1,
TMCO1, MTX1, MMGT1, GET3, CCDC47, LOC481017, GET1, WDR83OS, NCLN, MTX3

GO term: protein insertion into membrane
The process that results in the incorporation of a protein into a biological membrane. Incorporation in this context means having some part or covalently attached group that is inserted into the the hydrophobic region of one or both bilayers.
Identifier: GO:0051205
Synonyms: integral membrane protein localization; integral membrane protein positioning; membrane protein localization; membrane protein positioning; protein-membrane insertion
Parent terms: is a establishment of protein localization to membrane; part of intracellular protein localization; part of membrane organization
Child terms with annotated genes: protein insertion into ER membrane (27); protein insertion into mitochondrial membrane (9); protein insertion into plasma membrane (1)
